Ribosome, cytoplasmic (human)
Homo sapiens, Enrichr library CORUM

Set type: subunits of a protein complex or assembly
Resource: http://mips.helmholtz-muenchen.de/genre/proj/corum/

Genes (81):
FAU, LOC100291837, LOC653881, RPL10AP6, RPL10P6, RPL11, RPL12P19, RPL13AP5, RPL13P12, RPL14, RPL15P22, RPL17P36, RPL18, RPL18AP6, RPL19, RPL21P53, RPL22P11, RPL23A, RPL23P6, RPL24P6, RPL26P16, RPL27, RPL27A, RPL28, RPL29P12,
RPL30, RPL31P49, RPL34, RPL35, RPL35A, RPL36, RPL36AP37, RPL37, RPL37A, RPL38, RPL39, RPL41, RPL4P5, RPL5P1, RPL6P10, RPL7AP70, RPL7P16, RPL8, RPL9P25, RPLP0, RPLP1, RPLP2, RPS10P22, RPS11P5, RPS12P9,
RPS13P2, RPS14, RPS15, RPS15A, RPS16, RPS17, RPS18P5, RPS19P3, RPS20, RPS23, RPS24, RPS25P8, RPS26P54, RPS27P23, RPS28P9, RPS29P16, RPS2P51, RPS3A, RPS3P3, RPS4XP6, RPS4Y1, RPS4Y2, RPS5, RPS6, RPS7,
RPS8, RPS9, RPSAP61, SNORA7A, UBA52, UBB
